2-arachidonoylglycerol
Homo sapiens, DSigDB

Evidence: ChEMBL activity

Targets (4):
- ALDH1A1 (aldehyde dehydrogenase 1 family member A1): Potency 22387.2 nM
- CNR1 (cannabinoid receptor 1)
- HPGD (15-hydroxyprostaglandin dehydrogenase): Potency 28183.8 nM
- CNR2 (cannabinoid receptor 2)
